Organism: Saccharomyces cerevisiae
Source: YeastEnrichr library GO Cellular Component 2018
Set type: genes annotated to a Gene Ontology cellular component

Genes (14):
CTA1, DAL7, DCI1, ECI1, GPX1, HYR1, LPX1, MDH3, MLS1, PCS60, POT1, POX1, SPS19, TES1

Gene set: peroxisomal matrix (GO:0005782)
